Organism: Danio rerio
Source: Alliance of Genome Resources disease annotations
Evidence codes: IEA electronic annotation

Associated genes (2):
- bmp2a (bone morphogenetic protein 2a): implicated via orthology, IEA based on BMP2 (Hsa)
- bmp2b (bone morphogenetic protein 2b): implicated via orthology, IEA based on BMP2 (Hsa)

Disease: short stature, facial dysmorphism, and skeletal anomalies with or without cardiac anomalies 1
A syndrome characterized by distinctive facial features including midface retrusion, short upturned nose, long philtrum, high-arched or cleft palate, and variable degrees of micrognathia and dental crowding with keletal anomalies including patterning defects of the axial skeleton, characterized by 11 pairs of ribs and brachydactyly of the fifth ray that has material basis in heterozygous mutation in the BMP2 gene on chromosome 20p12.
Identifier: DOID:0060989
Synonyms: SSFSC1
Parent terms: is a autosomal dominant disease; is a Short Stature, Facial Dysmorphism, and Skeletal Anomalies with or without Cardiac Anomalies
